Phenotype: abnormal right lung caudal lobe morphology
Species: Mus musculus
Database: Mouse Genome Informatics, Mammalian Phenotype annotations of single-gene genotypes
Description: any structural anomaly of the lower lobe of the right lung
Identifier: MP:0009574
Synonyms: abnormal right lung inferior lobe morphology; abnormal right lung posterior lobe morphology
Parent terms: is a abnormal right lung morphology; is a abnormal lung lobe morphology

Genes whose perturbation gives this phenotype (1):
- Gli3 (GLI-Kruppel family member GLI3): Gli3<Xt-J>/Gli3<Xt-J> PMID:9268579
